# positive regulation of cell communication

Organism: Mus musculus
Source: Gene Ontology annotations
Aspect: biological process
Further genes annotated only to more specific terms: 2168
Evidence codes: IEA electronic annotation

Any process that increases the frequency, rate or extent of cell communication. Cell communication is the process that mediates interactions between a cell and its surroundings. Encompasses interactions such as signaling or attachment between one cell and another cell, between a cell and an extracellular matrix, or between a cell and any other aspect of its environment.

Genes annotated directly: involved in, IEA (12):
- Bmp6 (bone morphogenetic protein 6)
- Htr6 (5-hydroxytryptamine (serotonin) receptor 6)
- Fgfr1 (fibroblast growth factor receptor 1)
- Cartpt (CART prepropeptide)
- Fgfr4 (fibroblast growth factor receptor 4)
- Fgfr3 (fibroblast growth factor receptor 3)
- Erbb4 (erb-b2 receptor tyrosine kinase 4)
- Rims1 (regulating synaptic membrane exocytosis 1)
- Prkd2 (protein kinase D2)
- Fgfr2 (fibroblast growth factor receptor 2)
- Rims2 (regulating synaptic membrane exocytosis 2)
- Prkd1 (protein kinase D1)

Identifier: GO:0010647
Parent terms: is a regulation of cell communication; is a positive regulation of cellular process
Regulates: positively regulates cell communication
Child terms with annotated genes: positive regulation of signal transduction (1827); positive regulation of cell communication by electrical coupling (2); positive regulation of cell communication by chemical coupling (2); positive regulation of hormone secretion (200); positive regulation of synaptic transmission (317); positive regulation of transmission of nerve impulse (11); positive regulation of Wnt protein secretion (5)
